Organism: Schizosaccharomyces pombe
Source: Gene Ontology annotations
Aspect: biological process
Evidence codes: IBA biological aspect of ancestor

Genes annotated directly (1):
- arp6 (Swr1 actin-like protein Arp6): involved in, IBA

Further genes annotated to more specific terms (8):
chp2, clr1, clr2, clr3, hst2, hst4, mit1, rrp8

GO term: nucleolus organization
A process that is carried out at the cellular level which results in the assembly, arrangement of constituent parts, or disassembly of the nucleolus.
Identifier: GO:0007000
Synonyms: nucleolus organisation
Parent terms: is a nucleus organization
Child terms with annotated genes: nucleolar chromatin organization (8)
